# AMPylase activity

Organism: Caenorhabditis elegans
Source: Gene Ontology annotations
Aspect: molecular function
Evidence codes: IDA direct assay; IEA electronic annotation; ISS sequence or structural similarity

Catalysis of the reaction: ATP + protein = diphosphate + adenylyl-protein; mediates the addition of an adenylyl (adenosine 5'-monophosphate; AMP group) to L-serine, L-threonine, and L-tyrosine residues in target proteins.

Genes annotated directly (1):
- fic-1 (Protein adenylyltransferase fic-1): enables, IDA PMID:27138431; IEA; ISS

Identifier: GO:0070733
Synonyms: adenosine monophosphate-protein transferase activity
Parent terms: is a adenylyltransferase activity
